# CDC42

Organism: Saccharomyces cerevisiae
Source: YeastEnrichr library PPI Hubs BioGRID 2018
Set type: interaction partners of the named gene

Genes (52):
- MSB4 (Rab GTPase-activating protein MSB4)
- RGD2 (GTPase-activating protein RGD2)
- ADH2 (alcohol dehydrogenase ADH2)
- SEC3 (GTP-Rho binding exocyst subunit SEC3)
- RDI1 (Rdi1p)
- GIC2 (Gic2p)
- SHE2 (She2p)
- AIM44 (Aim44p)
- PUF3 (mRNA-binding protein PUF3)
- CDC24 (Rho family guanine nucleotide exchange factor CDC24)
- STE20 (mitogen-activated protein kinase kinase kinase kinase STE20)
- COX20 (Cox20p)
- MSB3 (Rab GTPase-activating protein MSB3)
- PAK1
- EXO70 (GTP-Rho binding exocyst subunit EXO70)
- AXL2 (Axl2p)
- MIC60 (Mic60p)
- SKM1 (putative serine/threonine protein kinase SKM1)
- CDC10 (septin CDC10)
- SRO9 (Sro9p)
- SHO1 (osmosensor SHO1)
- BOI2 (Boi2p)
- BEM3 (GTPase-activating protein BEM3)
- RPN11 (proteasome regulatory particle lid subunit RPN11)
- MSB2 (Msb2p)
- FAR1 (cyclin-dependent protein serine/threonine kinase inhibiting protein FAR1)
- BFR1 (Bfr1p)
- BEM4 (Bem4p)
- LRG1 (GTPase-activating protein LRG1)
- STE50 (Ste50p)
- RGA1 (GTPase-activating protein RGA1)
- BEM1 (phosphatidylinositol-3-phosphate-binding protein BEM1)
- DHH1 (DExD/H-box ATP-dependent RNA helicase DHH1)
- BOI1 (Boi1p)
- RPS2 (40S ribosomal protein uS5 RPS2)
- GIC1 (Gic1p)
- KES1 (oxysterol-binding protein KES1)
- SAN1 (ubiquitin-protein ligase SAN1)
- MSB1 (Msb1p)
- BEM2 (GTPase-activating protein BEM2)
- SEC4 (Rab family GTPase SEC4)
- BUD3 (Bud3p)
- RGA2 (GTPase-activating protein RGA2)
- IQG1 (Iqg1p)
- RSR1 (Ras family GTPase RSR1)
- BNI1 (formin BNI1)
- SCP160 (Scp160p)
- CLA4 (serine/threonine protein kinase CLA4)
- FUS2 (Fus2p)
- KEL1 (Kel1p)
- SSB2 (Hsp70 family ATPase SSB2)
- RCK2 (serine/threonine protein kinase RCK2)
